# Osteochondrosis

Organism: Homo sapiens
Source: Harmonizome dataset DisGeNET Gene-Disease Associations
Set type: disease
Association: gene-disease associations curated from genetic association studies
Measurement: genetic association by data aggregation from genome-wide association and other genetic association studies

An ischemic bone disease that results_in necrosis followed by regrowth in children and teens located_in bone. (Human Disease Ontology, DOID_8125)

Genes (8):
- ACTB (actin beta)
- ACTG1 (actin gamma 1)
- BMP2 (bone morphogenetic protein 2)
- COL9A2 (collagen type IX alpha 2 chain)
- FGFR1 (fibroblast growth factor receptor 1)
- GABRA1 (gamma-aminobutyric acid type A receptor subunit alpha1)
- HMGA2 (high mobility group AT-hook 2)
- KRAS (KRas proto-oncogene, GTPase)

Link: https://www.disgenet.org/browser/0/1/0/C0029429
